Rotigotine
Homo sapiens, Harmonizome dataset HMDB Metabolites of Enzymes

Link: http://www.hmdb.ca/metabolites/HMDB15615
Set type: metabolite
Association: protein-metabolite associations by manual literature curation
Measurement: association by literature curation

Genes (9):
- CYP1A2 (cytochrome P450 family 1 subfamily A member 2)
- CYP2D6 (cytochrome P450 family 2 subfamily D member 6 (gene/pseudogene))
- CYP3A4 (cytochrome P450 family 3 subfamily A member 4)
- DRD1 (dopamine receptor D1)
- DRD2 (dopamine receptor D2)
- DRD3 (dopamine receptor D3)
- DRD4 (dopamine receptor D4)
- DRD5 (dopamine receptor D5)
- HTR1A (5-hydroxytryptamine receptor 1A)
